Organism: Canis lupus familiaris
Source: Gene Ontology annotations
Aspect: molecular function
Evidence codes: IBA biological aspect of ancestor; IEA electronic annotation

Genes annotated directly (2):
- CD200 (CD200 molecule): enables, IEA; IBA
- A0A8I3Q0E9: enables, IEA; IBA

Genes annotated directly: enables, IBA; IEA (13):
DSCAM, CNTN3, CNTN6, CLDN3, CNTN5, CLDN19, ESAM, MYOT, CNTN2, LOC119881742, CLSTN3, DSCAML1, JAM3

Genes annotated directly: enables, IBA (8):
LINGO3 CLDN6 CLSTN2 LRRC4B CLDN9 NRCAM PTK7 NINJ1

Genes annotated directly: enables, IEA (9):
- NPTN (neuroplastin)
- NFASC (neurofascin)
- CNTN4 (contactin 4)
- LRRC4C (leucine rich repeat containing 4C)
- ROBO4 (roundabout guidance receptor 4)
- BSG (basigin)
- CNTN1 (contactin 1)
- SDK2 (sidekick cell adhesion molecule 2)
- CDH5 (cadherin 5)

Further genes annotated to more specific terms (3):
IZUMO1, GLDN, EPCAM

GO term: cell-cell adhesion mediator activity
The binding by a cell-adhesion protein on the cell surface to an extracellular component of a different cell, to mediate adhesion of the cell to another cell.
Identifier: GO:0098632
Synonyms: cell-cell adhesion molecule; protein binding involved in cell-cell adhesion
Parent terms: is a cell adhesion mediator activity
Child terms with annotated genes: protein binding involved in heterotypic cell-cell adhesion (2); cadherin binding involved in cell-cell adhesion (1)
